# methylglyoxal synthase activity

Organism: Caenorhabditis elegans
Source: Gene Ontology annotations
Aspect: molecular function
Evidence codes: IEA electronic annotation; ISS sequence or structural similarity

Catalysis of the reaction: glycerone phosphate = methylglyoxal + phosphate.

Genes annotated directly (1):
- tpi-1 (Triosephosphate isomerase): enables, IEA; ISS

Identifier: GO:0008929
Parent terms: is a carbon-oxygen lyase activity, acting on phosphates
